Gene list: MDST8_LARGE_INTESTINE
Species: Homo sapiens
Database: Harmonizome dataset CCLE Cell Line Proteomics
Description: Colon Adenocarcinoma cell line (Cancer Cell Line Encyclopedia)
Link: https://depmap.org/portal/cell_line/MDST8_LARGE_INTESTINE
Set type: cell line
Association: gene-cell line associations by differential expression of genes across cell lines
Measurement: protein expression by mass spectrometry

Genes (317):
WWP2, SLC30A5, ALKBH5, TRIM26, FDX2, FAM117A, RAB11A, FARP2, SCIN, ULK3, ISYNA1, RMDN3, EFHD1, HSDL1, PEX26, PCGF6, ZZZ3, SKIL, RAD54B, NCKIPSD, NPEPL1, EXOSC8, BNIP3L, SIKE1, ATP2A3,
COXFA4, NSMCE4A, CALCOCO1, UNC13B, DKK3, TMCC1, KRT10, CCNT2, RNF6, PCNT, FSAF1, ALDH3A2, CWC22, CD70, TARS3, C12orf57, GALNT6, RPS2, RCC1L, MYO10, DEPDC1B, ZNF280C, IARS2, CEP83, BCHE,
MED21, HCRT, BIRC5, LPCAT3, PDCD11, ATP5MK, AUP1, NSF, CNOT6L, ASH1L, BCAS1, NUDT8, OSTC, MTRR, POC1B-GALNT4, PGPEP1, RPA3, S100A2, APOD, DNM1L, CHCHD7, FOXA1, LARP4B, ACTR3, MCUB,
TGFB2, CHD3, RNF213, CEBPB, IGF1R, ALDH2, CDH13, KCTD13, ASCC1, TMX3, RAB3D, FBXO28, DEPTOR, HSD17B8, ZBTB21, PRKCSH, AARS1, POP4, UBE2M, RIMOC1, KRT17, RHEBP1, PTTG1IP, BCAP31, ANKRD12,
SERPINB1, ALYREF, SMARCB1, PHC1, STRIP1, HABP2, UBFD1, SGO1, SIPA1L1, TRAF7, PTPN13, PSMD3, LIX1L, GLTP, HLA-A, ZHX2, TSPAN10, KRT6A, MYO19, PPP1R14B, RIOK1, DYNC1LI1, RBM6, USP39, RPS6KB2,
MSH2, DNAJC6, FSD1, AMOTL1, SCRN1, SLC7A2, CHD9, EIF2D, GNAQ, AHSA1, P3H1, TMEM63B, MOB3A, SSBP4, CCDC90B, CMTM7, MBLAC2, CD40, HNRNPK, ABITRAM, HNRNPU, CALU, MAGEC1, HAX1, KLF12,
COX20, HOOK1, COPB1, PSMC2, PVR, SSBP3, YBEY, UBE2Z, PRR14, ZFHX3, ZNF143, MED26, KAT2A, ACAD11, SLC38A10, SMC2, HSPA12A, SREK1, POLR1E, PLD1, AFG2B, PREB, ADD3, ADGRG6, CNTRL,
ATP6V1F, SYNRG, ZNF292, COQ5, EXOC3L4, SEPTIN2, STEAP1, KIAA0319L, DPEP1, PLCB1, TAB1, RFXAP, EIF2AK4, EMP3, REV1, EIF3I, ATP1A4, H2AX, ELMO1, GID8, TTLL12, ITSN1, TAGLN3, HEATR6, UQCC3,
GRAMD2B, HNRNPL, COA1, XPR1, RACK1, AP4E1, RPL26L1, SNRNP27, MISP, CPA4, TAF6, HUWE1, IFT20, MAOB, CES1, PSMD5, GTF2H5, TARS1, CCN1, STX17, COBL, UPRT, GPHN, ANAPC10, PCBP1,
RTEL1, CENPC, SLC7A5, GRB7, RERE, EIF3C, TCF20, SLC37A4, NEB, YY1AP1, LSM6, TAF15, PEX19, GPI, MRPL30, RBBP4, ITFG2, TACO1, DAPK1, MAP4K5, ZNF629, GSS, TLE4, GTF2A1, IL13RA2,
CALCOCO2, DDX1, SCLY, APBA1, PTPN18, ABL2, MDC1, RPL14, NSUN4, ATF1, FYCO1, FYN, DBNL, BSG, SMC6, TMEM11, UPF2, MBD1, FHIT, KIF11, DNAJC12, PLEKHF2, GARS1, ADARB1, GANAB,
SOX4, SNRPA, ZNF593, PIN4, RARS1, MBTD1, TMEM230, MCOLN1, ARID4A, SF3B2, CEP192, SUPT5H, DNASE1L1, INPP5A, PUM1, CNST, ACAD9, TOR2A, CTBP2, MRPL41, E2F4, DHX32, SRSF8, PTGFRN, MARCHF5,
SUCLG1, MESD, CENPE, KPNB1, DPYSL2, BLOC1S2, FSTL1, ARNT, EIF2B5, DHX9, CROCC, HERC5, ITGB8, NECTIN3, G3BP1, TRAPPC1, HSPA6
